cardiac right atrium morphogenesis
Canis lupus familiaris, Gene Ontology annotations

The process in which the right cardiac atrium is generated and organized.

Identifier: GO:0003213
Parent terms: is a cardiac atrium morphogenesis
Aspect: biological process
Evidence codes: IEA electronic annotation

Genes annotated directly (2):
- NOTCH1 (notch receptor 1): involved in, IEA
- SHOX2 (SHOX homeobox 2): involved in, IEA
